microRNA set: UCAGACC
Species: Mus musculus
Database: miEAA, miRBase Seed family mature

microRNAs (1):
mmu-miR-3097-3p
